Organism: Homo sapiens
Source: ChEA3 tissue library, brain
Content: genes co-expressed with the factor in samples of this tissue

Co-expressed genes (300):
FKBP8, PALM, ABHD8, AGAP3, TLE5, BTBD2, GRK2, SLC22A17, MAP3K10, PDZD4, MAPK8IP1, SCAF1, GIT1, BRSK1, ITPK1, PSD, AJM1, GRINA, GDI1, PIP5K1C, PRKAR1B, MTSS2, SYN1, KIFC2, PCSK1N,
SLC25A23, NSMF, FBXL16, LRRC4B, HCN2, CTXN1, SNCB, SEPTIN5, TNK2, TNFSF12, ASPNAT, PLEKHM2, LMTK3, USF2, YPEL3, FXYD1, RNF208, TMEM59L, EEF1A2, RUNDC3A, CLIP3, JPH3, PRRT1, GAS2L1, GSK3A,
ADGRL1, CA11, DGKZ, KLC2, PPP1R9B, NRGN, WBP2, DMTN, PANX2, ATN1, NBL1, CACNG7, MAPRE3, DPP7, SH3GLB2, DLG4, CPLX1, MAPK3, TESK1, ZER1, PPP1R12C, ADGRB2, LY6H, CLIP2, IGSF8,
NRXN2, BSG, DNAJB2, MAPK8IP2, GNAO1, MT-ND3, KCNAB2, ADAP1, STMN3, CEND1, APLP1, ITM2C, EVI5L, ST6GALNAC6, IRF2BP1, CEP170B, ASPHD1, NPDC1, FAIM2, SCAMP5, SNPH, NYAP1, GPR162, DVL1, BEGAIN,
JPH4, NOXA1, PTGDS, NAPA, AC255361.1, TMEM240, PNPLA6, SIRPA, MINK1, PPP2R5B, KCNJ4, MGLL, DIRAS1, KNDC1, SCRT1, ARHGEF4, PPFIA3, SHISA4, RAB3A, CASKIN1, RP5-1187M17.10, ABTB1, MAPK8IP3, CAMTA2, MLF2,
TOM1L2, PTPA, RHBDL1, SBF1, ARHGDIG, KLHDC3, ARHGAP23, UNC5A, TOLLIP, PHYHIP, SLC17A7, NEURL1, RHOB, CLPTM1, THRA, CARMIL2, ADORA1, VAMP2, CALY, HDAC5, DUSP8, PNCK, NCS1, ACAP3, SLC8A2,
CADM4, IQSEC3, PIANP, PACSIN1, APBB1, PRKCG, NHERF2, UBALD1, NDRG2, ATP13A2, MAP1LC3A, NR1D1, LYNX1, MAFK, ARHGEF25, PDXP, SEMA6B, LGI3, FAM107A, MT-ND1, ITPKA, PRRT2, CBX7, PRR36, ATP6V0E2,
NCDN, SLC25A22, GNAS, MGAT5B, CAMK2N2, CAMK2B, SV2A, KCNH3, SNTA1, SEZ6L2, FOXO4, IQSEC2, ZMIZ2, TMEM151A, GOLGA7B, TMCC2, HRH3, ARF3, KIF1A, CDK5R2, ZBTB4, ROGDI, IQSEC1, RUSC2, CIC,
CABP1, GDF1, FBXO44, STX1B, PEA15, B4GAT1, TMEM151B, MT-ND2, REEP2, PPP1R1B, FBXO41, NFIX, CLSTN1, SYNPO, SCN1B, RASD1, CRTC1, MT-ND4L, HR, GNG7, NRSN2, CTIF, GNB1, OLFM2, TUBB4A,
SPRYD3, VSTM2L, ZBTB47, PNMA8B, BIN1, RASD2, B3GAT1, KCNC3, KCNJ9, TPPP, CPLX2, CLSTN3, ATXN7L3, HID1, RTP5, GRIK5, CERS1, S100A1, ATP1A3, MTCH1, EPHB6, ENHO, TTC9B, FAM131B, SYNGR1,
RBFOX3, RAB11B, CD81, SUN2, HPCA, SRCIN1, ANAPC2, LMTK1, VWA5B2, AIFM3, PLD3, ABCA3, RAPGEFL1, SHISA7, SAMD14, DNM1, FBXO2, SPOCK2, DLGAP3, GABRD, ADGRB1, ATP6V1G2, ARHGDIA, PLEKHB1, ADAM11,
PRKACA, SYT7, TP53INP2, ATP6AP1, TNS2, CAPNS1, ZC3H7B, ATP1B2, ABR, GGT7, TBKBP1, GABBR1, ACO2, TNPO2, IZUMO4, DDN, ZNF385A, CACNB1, OGFR, CNIH2, ITPKB, LGI4, NDRG1, KCNF1, ABCA2

Transcription factor: ZNF358 (zinc finger protein 358)
